Organism: Homo sapiens
Source: Harmonizome dataset DisGeNET Gene-Disease Associations
Set type: disease
Association: gene-disease associations curated from genetic association studies
Measurement: genetic association by data aggregation from genome-wide association and other genetic association studies

Genes (9):
LRP1, ESR1, HTR2A, PRDM16, TGFBR2, CALCA, SUGCT, TRPM8, FHL5

Gene list: Cervical Migraine Syndrome
Link: https://www.disgenet.org/browser/0/1/0/C0007852
